# CTD-3214H19.16

Organism: Homo sapiens
Source: miEAA, NPInter mature

microRNAs (1):
hsa-miR-212-3p
